PMC10209342-mmc9.xlsx-LFQ Sh1 Abundance Down-LFQ Sh1 Proteins Decreased In Abundance Used For Venn Diagrams
Homo sapiens, Enrichr library Rummagene signatures

Study: PMC10209342
Set type: gene sets mined from supplementary tables of open-access papers
Resource: https://rummagene.com/

Labelled down (18):
- ACTBL2 (actin beta like 2)
- ALDH1A1 (aldehyde dehydrogenase 1 family member A1)
- AQP1 (aquaporin 1 (Colton blood group))
- ATP6AP1 (ATPase H+ transporting accessory protein 1)
- CIAO3 (cytosolic iron-sulfur assembly component 3)
- HIGD1A (HIG1 hypoxia inducible domain family member 1A)
- INTS13 (integrator complex subunit 13)
- KIAA1671 (KIAA1671)
- LAMTOR3 (late endosomal/lysosomal adaptor, MAPK and MTOR activator 3)
- MRPS6 (mitochondrial ribosomal protein S6)
- RNASEH2A (ribonuclease H2 subunit A)
- RNF213 (ring finger protein 213)
- RPL39 (ribosomal protein L39)
- SLC2A1 (solute carrier family 2 member 1)
- STK10 (serine/threonine kinase 10)
- TOR1B (torsin family 1 member B)
- TSLIG3B (tRNA splicing ligase complex subunit 3B)
- TSPAN8 (tetraspanin 8)
